BISPHENOL A
Homo sapiens, DGIdb

Targets (5):
- PPARD (peroxisome proliferator activated receptor delta): DTC
- AR (androgen receptor): inhibitor; DTC, GuideToPharmacology
- ESR1 (estrogen receptor 1): DTC
- NFE2L2 (NFE2 like bZIP transcription factor 2): DTC
- ESR2 (estrogen receptor 2): agonist; GuideToPharmacology
